# increased size

Organism: Drosophila melanogaster
Source: FlyBase phenotype annotations (phenotypic class, or the anatomical structure affected)
Aspect: phenotypic class

A phenotype that is an increase in the size of the whole body or some body part compared to wild-type.

Genes whose perturbation gives this phenotype (75):
- Lint-O (L(3)mbt interactor in ovarian somatic cells): Lint-O<KO> (larval stage) PMID:35993198
- up (upheld): up<CD70> (adult stage) PMID:32024695
- l(2)gl (lethal (2) giant larvae): l(2)gl<js1> (larval stage) PMID:38996053
- Wdr59 (WD repeat domain 59): Wdr59<1> (oogenesis) PMID:36577058
- clu (clueless): clu<d00713> (adult stage) PMID:35332133
- drd (drop dead): drd<1> (adult stage, recessive) PMID:33599608
- RabX1 (RabX1): RabX1<Gal4-KO> (adult stage) PMID:33666175
- hiw (highwire): hiw<ND9> (larval stage) PMID:29761896
- sd (scalloped): sd<Glu352Gln> (adult stage) PMID:35322151
- Synj (Synaptojanin): Synj<R258Q> (adult stage) PMID:40178224
- pros (prospero): pros<GFP-ΔN7-KI> (larval stage, somatic clone) PMID:31866201
- Drp1 (Dynamin related protein 1): Drp1<KG03815> (oogenesis, somatic clone) PMID:38345270
- mthl5 (methuselah-like 5): mthl5<MB03076> (larval stage) PMID:33653875
- BigH1 (Histone H1 variant BigH1): BigH1<HHH> (embryonic stage) PMID:32710625
- crc (cryptocephal): crc<MI02300-GFSTF.1> (adult stage) PMID:38457339
- mir-137 (mir-137 stem loop): mir-137<CR> (adult stage) PMID:40554764; mir-137<KO> (adult stage) PMID:40554764
- ft (fat): ft<ΔICD> (larval stage) PMID:39373700; ft<8> (adult stage, somatic clone - tissue specific) PMID:36285521
- sxc (super sex combs): sxc<R313P> (larval stage) PMID:35500025
- hyd (hyperplastic discs): hyd<15> (larval stage, somatic clone) PMID:39137945
- Alk (Anaplastic lymphoma kinase): Alk<Y1355S> (larval stage, somatic clone) PMID:35972154
- mtm (myotubularin): mtm<G447D> (adult stage, somatic clone - tissue specific) PMID:36285521; mtm<null> (adult stage, somatic clone - tissue specific) PMID:36285521
- dve (defective proventriculus): dve<01738> (larval stage, somatic clone) PMID:38588419; dve<01738> (adult stage, somatic clone) PMID:38588419
- Nrx-1 (Neurexin 1): Nrx-1<AT> (larval stage) PMID:39025931
- Vps24 (Vacuolar protein sorting 24): Vps24<1> (adult stage) PMID:33956855
- Piezo (piezo): Piezo<KO> (adult stage, recessive) PMID:33599608
- upd1 (unpaired 1): upd1<GMR.PB> (adult stage) PMID:25369031
- Hinfp (Histone H4 transcription factor): Hinfp<B> (adult stage, somatic clone) PMID:34620709; Hinfp<2> (adult stage, somatic clone) PMID:34620709
- bi (bifid): bi<D4> (somatic clone, third instar larval stage) PMID:25781970; bi<omb3-GAL4> (third instar larval stage) PMID:25781970
- trus (toys are us): trus<1> (larval stage) PMID:40577382
- drpr (draper): drpr<indel> (larval stage) PMID:35058357
- l(2)gd1 (lethal (2) giant discs 1): l(2)gd1<d7> PMID:35886850
- RabX4 (RabX4): RabX4<CRISPR> (adult stage) PMID:33666175
- lncRNA:CR43356 (long non-coding RNA:CR43356): lncRNA:DREAMer<KO> (larval stage, recessive) PMID:39514671
- EMC3 (ER membrane protein complex subunit 3): EMC3<e02662> (somatic clone) PMID:38031990
- EMC1 (ER membrane protein complex subunit 1): EMC1<BG02000> (somatic clone) PMID:38031990
- Chpf (Chondroitin polymerizing factor): Chpf<424> (adult stage) PMID:40343906
- aux (auxilin): aux<R927G> (adult stage) PMID:40178224
- ds (dachsous): ds<UAO71> (larval stage) PMID:39373700
- Pka-C1 (Protein kinase, cAMP-dependent, catalytic subunit 1): Pka-C1<76a3> (larval stage) PMID:33653875; Pka-C1<H2> (larval stage) PMID:33653875
- l(3)mbt (lethal (3) malignant brain tumor): l(3)mbt<ts1> (larval stage) PMID:35993198
- AGBE (1,4-Alpha-Glucan Branching Enzyme): Agbe<FCF-> (third instar larval stage) PMID:31784520
- tra (transformer): tra<F.K-IN> (adult stage, male, somatic clone - tissue specific) PMID:39138201
- Rab2 (Rab2): Rab2<Δ1> (larval stage) PMID:33852866
- emp (epithelial membrane protein): emp<e3d1> (embryonic stage) PMID:37706489
- Dis3l2 (Dis3 like 3'-5' exoribonuclease 2): Dis3l2<12> (larval stage) PMID:33370287
- CtBP (C-terminal Binding Protein): CtBP<03463> (adult stage, somatic clone - tissue specific) PMID:32122936; CtBP<87De-10> (adult stage, somatic clone - tissue specific) PMID:32122936
- kst (karst): kst<2> (embryonic stage) PMID:37706489
- CLS (Cardiolipin synthase): Cls<c01874> (adult stage) PMID:34805785
- lin (lines): lin<A24> (adult stage, somatic clone - tissue specific) PMID:39137945; lin<A25> (adult stage, somatic clone - tissue specific) PMID:39137945; lin<A24> (larval stage, somatic clone) PMID:39137945; 1 more
- kibra (kibra): kibra<Δ> (adult stage, somatic clone - tissue specific) PMID:36285521
- Erk7 (Extracellularly regulated kinase 7): Erk7<1> PMID:33369866
- CG33474 (uncharacterized protein): Pex11g<Gal4> (adult stage, nutrition conditional) PMID:38649521
- sav (salvador): sav<2> (adult stage, somatic clone - tissue specific) PMID:32122936
- CG14435 (uncharacterized protein): detr<1> (adult stage) PMID:38360932
- Vps25 (Vacuolar protein sorting 25): Vps25<A3> (larval stage, somatic clone - tissue specific) PMID:38828842
- CNT1 (Concentrative nucleoside transporter 1): CNT1<FD> (male) PMID:36105362
- Gyc88E (Guanylyl cyclase at 88E): Gyc88E<V474M> (larval stage) PMID:39185012
- ptc (patched): ptc<sj287> (embryonic stage) PMID:33993253; ptc<sj461> (embryonic stage) PMID:33993253
- Chsy (Chondroitin sulfate synthase): Chsy<2> (adult stage) PMID:40343906
- Pink1 (PTEN-induced putative kinase 1): Pink1<B9> (adult stage) PMID:33966044; Pink1<5> (adult stage) PMID:35332133
- Fmr1 (Fragile X messenger ribonucleoprotein 1): Fmr1<Δ50M> (larval stage) PMID:32107003
- CG32814 (uncharacterized protein): eggpl<1> (oogenesis) PMID:37603128
- tkv (thickveins): tkv<M442T-mCherry> (larval stage, recessive, somatic clone) PMID:29745898; tkv<12> (larval stage) PMID:33653875; tkv<Q199D-mCherry> (larval stage, recessive, somatic clone) PMID:29745898
- tim (timeless): tim<01> (oogenesis) PMID:32541062
- Rab9 (Rab9): Rab9<CRISPR> (adult stage) PMID:33666175
- PXo (P[[i]]-sensitive XPR1 orthologue): PXo<PL00048> (adult stage, somatic clone) PMID:37138087
- Nazo (nazo): Nazo<KO> (adult stage, nutrition conditional) PMID:38335241
- Smox (Smad on X): Smox<F4> (larval stage) PMID:32633716
- lace (lace): lace<k05305> (larval stage, recessive) PMID:29761896
- ex (expanded): ex<e1> (adult stage, somatic clone - tissue specific) PMID:36285521; ex<BQ> (adult stage) PMID:32737445
- wts (warts): wts<P2> (adult stage) PMID:32737445; wts<x1> (larval stage, somatic clone) PMID:41343573
- Mer (Merlin): Mer<4> (adult stage, somatic clone - tissue specific) PMID:36285521
- Rox8 (Rox8): Rox8<KO> PMID:33203680; Rox8<KO> (larval stage, somatic clone) PMID:33203680
- Tl (Toll): Tl<10b> (dominant, larval stage) PMID:38035083
- Sirt6 (Sirtuin 6): Sirt6<bck-L2> (adult stage) PMID:35233942; Sirt6<bck-L1> (adult stage) PMID:35233942

Further genes annotated to more specific terms (31):
Akh, B4, Blimp-1, CG3511, Csk, DCP2, dlg1, Fa2h, fiz, gig, hfp, Ilp2, ImpL2, lncRNA:Irar, Lsd-1, Mnt, nom, Pex7, Pten, Ptth, Rab5, scrib, Snr1, sturkopf, Syx7,
TBC1d7, tkd, tn, tor, tRNA:iMet-CAT-1-3, TSG101

Identifier: FBcv:0007507
Parent terms: is a abnormal size
Child terms with annotated genes: increased body size (38)
